MRTFA (myocardin related transcription factor A)
Homo sapiens, TFLink, small- and large-scale evidence

Targets (6):
MYL9, SCAI, COL1A1, TAGLN, MMP9, SRF
